Signature: Skin_Zimmerer08_22genes
Species: Homo sapiens
Database: GeneSigDB
Description: Table 1. Gene regulation in peripheral blood mononuclear cells (PBMCs) from normal donors after 1 h IFN-a treatment in vitro; Genes had a probe set differentially expressed by >2-fold (P < 0.001)
Tissue: Skin
Study organism: Human
Platform: affy_U133Plus2
Source paper: PMID 18794103, Table11

Genes (14):
- CASP4 (caspase 4)
- CXCL10 (C-X-C motif chemokine ligand 10)
- IFIH1 (interferon induced with helicase C domain 1)
- CCL8 (C-C motif chemokine ligand 8)
- SOCS2 (suppressor of cytokine signaling 2)
- NCOA7 (nuclear receptor coactivator 7)
- CH25H (cholesterol 25-hydroxylase)
- GBP1 (guanylate binding protein 1)
- IFIT1 (interferon induced protein with tetratricopeptide repeats 1)
- SAMD9L (sterile alpha motif domain containing 9 like)
- CD274 (CD274 molecule)
- IL6 (interleukin 6)
- TAGAP (T cell activation RhoGTPase activating protein)
- IFIT3 (interferon induced protein with tetratricopeptide repeats 3)
